Organism: Rattus norvegicus
Source: Alliance of Genome Resources disease annotations
Evidence codes: IEA electronic annotation

Associated genes (1):
- Gfpt1 (glutamine fructose-6-phosphate transaminase 1): implicated via orthology, IEA based on GFPT1 (Hsa), Gfpt1 (Mmu)

Disease: congenital myasthenic syndrome 12
A congenital myasthenic syndrome characterized by autosomal recessive inheritance of onset of proximal muscle weakness in the first decade that generally responds well to acetylcholinesterase inhibitor treatment that has material basis in homozygous or compound heterozygous mutation in the GFPT1 gene on chromosome 2p13.
Identifier: DOID:0110660
Synonyms: CMS12; CMSTA1; congenital myasthenia 12 with tubular aggregates; Myasthenic Syndrome, Congenital, with Tubular Aggregates 1
Parent terms: is a autosomal recessive disease; is a congenital myasthenic syndrome
